GPR4
Homo sapiens, miEAA, NPInter mature

microRNAs (16):
- hsa-miR-3199
- hsa-miR-4306
- hsa-miR-3154
- hsa-miR-548e-3p
- hsa-miR-1255b-5p
- hsa-miR-4318
- hsa-miR-1227-3p
- hsa-miR-587
- hsa-miR-185-3p
- hsa-miR-4320
- hsa-miR-548f-3p
- hsa-miR-155-3p
- hsa-miR-1255a
- hsa-miR-548a-3p
- hsa-miR-665
- hsa-miR-30c-1-3p
